Set: Top 500 up genes for SARS-CoV-2 infection in Rhesus macaques at Group 3 dose in Bronchoalveolar Lavage at 7 DPI from GSE156701
Species: Homo sapiens
Database: Enrichr library COVID-19 Related Gene Sets 2021
Study: GSE156701
Set type: gene sets from coronavirus studies: infection signatures, host interactors and screen hits
Resource: https://maayanlab.cloud/covid19/

Genes (466):
AADAC, ABO, ACSL3, ADAMDEC1, ADAMTS9, ADARB2, ADORA2B, ADRA2A, ADRB3, AGR2, AKR1E2, ALDH1A2, ALDH1A3, ALKBH3, ALOX15B, ALPL, ANAPC1, ANGPTL4, ANKRD13C, ANKRD29, ANLN, ANXA8, APBB1IP, APOBEC3A, APOBEC3G,
APOBEC3H, AQP5, ARRDC3, ASS1, ATP6V1G2, AURKA, AVIL, AZU1, B3GNT6, BAAT, BAIAP3, BCR, BLOC1S3, BMAL2, BPIFB1, BUB1, C3, C7, CA5B, CAV1, CCDC15, CCDC87, CCKBR, CCL5, CCL8,
CCNB1, CCNO, CCR5, CD34, CD86, CDC20, CDC20B, CDC7, CDH3, CDK1, CDK5RAP1, CDKAL1, CDT1, CEACAM5, CENPT, CERS3, CHAC2, CHAF1A, CHRNA3, CHST1, CHST4, CIMIP4, CLCA1, CLCA2, CLDND1,
CLEC1B, CMKLR1, CMPK2, CNGA4, CNIH2, COCH, COL15A1, COL20A1, COMP, CP, CPAMD8, CPAP, CPE, CPM, CRABP1, CREB3L1, CTSG, CXCL1, CXCL10, CXCL14, CXCL6, CYP2C18, CYTIP, DDX60, DERL3,
DHFR, DHRS13, DHRS2, DIO1, DLEU7, DLG1, DLGAP5, DMBT1, DNAH14, DNAJC1, DNASE2B, DSC3, E2F7, ECEL1, EIF2AK2, ELANE, ELF5, ENTPD4, ENTREP2, EOMES, EPHA1, EPHA7, EPSTI1, ERI2, ERLN,
ERV3-1, ESCO2, EVC2, F13A1, FAM171A1, FAM3D, FANCC, FAR2, FBLIM1, FBLN1, FGFBP1, FH, FHL2, FLG2, FLRT2, FLT3, FMO3, FOS, FOXN4, FPR3, FRZB, FUT2, FYN, GABRP, GALNT10,
GALNT7, GAN, GAST, GIMAP1-GIMAP5, GIMAP4, GJB1, GJB2, GMDS, GNLY, GP2, GPR171, GPR183, GPR87, GPRC5A, GPX3, GSTA1, GSTA5, GZMA, GZMB, GZMK, HCN1, HERC5, HERC6, HES1, HES6,
HGF, HHATL, HIGD1A, HMSD, HPDL, HPS3, HPSE, HSD17B13, HSD3B2, HSPA2, HYLS1, ICOS, ID1, IDH2, IFI27, IFI44, IFI44L, IFI6, IFIH1, IFIT1, IFIT2, IFIT3, IFIT5, IGFBP1, IGFBP2,
IGFBP3, IGFBP7, IGFBPL1, IGLL5, IL20RA, IL33, IP6K3, IRGC, ISG15, ITGA10, ITGA2, ITGB6, ITLN1, IVD, JAM3, KALRN, KCNA6, KCNE4, KCNN2, KCTD19, KDR, KIAA1586, KLK10, KLK11, KLRC3,
KLRD1, KNTC1, KPNA2, KRT13, KRT14, KRT17, KRT4, KRT6B, KRT7, LAMB4, LANCL3, LDHC, LGI4, LHFPL2, LIN52, LIPE, LMO3, LPCAT3, LPO, LRP11, LRP8, LRRC8C, LY6D, LYPD3, LYPD6B,
MALL, MAMDC2, MAOA, MAP2K6, MARCKSL1, MDK, MELK, MGST1, MILR1, MINPP1, MKLN1, MOB3B, MPZL2, MS4A6A, MTPAP, MUC1, MUC12, MUC2, MX1, MX2, NEK2, NGFR, NKG7, NMU, NOS2,
NPC1L1, NPNT, NR2E1, NREP, NRP1, NTRK2, NUF2, OAS1, OAS2, OAS3, OPA1, OPHN1, OTX2, OXNAD1, P2RX1, PADI1, PADI3, PANK3, PAPSS2, PARP16, PBK, PDK3, PHYHD1, PIK3R5, PLA1A,
PLA2G1B, PLA2G2D, PLA2G4A, PLA2G7, PLCL1, PLD3, PLK4, PNPT1, POC1A, POFUT3, PPFIBP2, PPP1R14C, PRF1, PRR4, PRRX2, PTER, PTPRG, PVRIG, PYHIN1, RAB3D, RACGAP1, RAD51AP1, RADIL, RASGRP3, RBM44,
RBP1, RBP2, REC8, RGL1, RHBDL3, RIGI, RNASE3, RNF32, RNF39, RPS15A, RRM2, RSAD2, S100A16, S1PR5, SAMD3, SAPCD2, SCD5, SCGB1A1, SCIN, SCNN1G, SDC3, SELL, SEMA3A, SERPINB6, SERPINB7,
SERPINH1, SERTAD4, SFRP4, SFTPA1, SFTPB, SFXN2, SH2D6, SHISA8, SIGLEC1, SIGLEC14, SLA2, SLC15A4, SLC16A1, SLC16A12, SLC1A3, SLC20A1, SLC22A3, SLC24A3, SLC25A51, SLC2A9, SLC35F3, SLC35G1, SLC35G2, SLC38A6, SLC39A8,
SLC41A2, SLC46A2, SLC47A1, SLC5A7, SLC6A14, SLC9A9, SLCO1A2, SLFN5, SMAGP, SNTA1, SOAT1, SPARC, SPDEF, SPDYA, SPPL2A, SS18, ST6GALNAC3, ST8SIA4, STAR, STEAP2, STRA6, SUSD2, SV2B, SYT5, SYTL5,
TAS1R1, TBC1D8, TCF12, TCTN1, TDRD9, THY1, TINAGL1, TLE6, TM4SF1, TM4SF19, TM6SF2, TMED3, TMEM117, TMEM156, TMEM176B, TMEM254, TMEM255A, TMEM37, TMEM62, TMPRSS2, TNFRSF11A, TNFRSF17, TOP2A, TOP3B, TPD52L1,
TPST1, TRAIP, TREM2, TRIM6, TRPV6, TSPAN8, TTC39A, TTK, TUBGCP3, UBE2Q2, UBE2T, UFSP2, UGT2A2, UGT8, ULBP2, UNC45B, UPK1B, UPK3B, USP18, USP28, VSIG2, VSIG4, VSTM2B, WDR72, WIPI1,
WNT2B, WNT5A, XAF1, XPO4, YPEL1, ZBTB25, ZCCHC12, ZNF100, ZNF225, ZNF239, ZNF45, ZNF485, ZNF558, ZNF846, ZP3, ZRANB3
